Splat_374, allen brain
Homo sapiens, Human Reference Atlas ASCT+B tables

Located in: brain
Organ: allen brain
References: Siletti, Kimberly et al. 2022. "Transcriptomic diversity of cell types across the adult human brain." bioRxiv. https://doi.org/10.1101/2022.10.12.511898; https://doi.org/10.1101/2022.10.12.511898

Gene markers (2):
- LMX1A (LIM homeobox transcription factor 1 alpha)
- TFAP2B (transcription factor AP-2 beta)
